Organism: Bos taurus
Source: Gene Ontology annotations
Aspect: biological process
Evidence codes: IEA electronic annotation; ISS sequence or structural similarity

Genes annotated directly (3):
- STXBP6 (syntaxin binding protein 6): involved in, IEA
- LRRK2 (leucine rich repeat kinase 2): involved in, IEA
- SEPTIN8 (septin 8): involved in, ISS

Further genes annotated to more specific terms (2):
- ANKRD27 (ankyrin repeat domain 27)
- SNCA (synuclein alpha)

GO term: regulation of SNARE complex assembly
Any process that modulates the frequency, rate or extent of assembly of the SNARE complex. The SNARE complex is a protein complex involved in membrane fusion; a stable ternary complex consisting of a four-helix bundle, usually formed from one R-SNARE and three Q-SNAREs with an ionic layer sandwiched between hydrophobic layers.
Identifier: GO:0035542
Parent terms: is a regulation of protein-containing complex assembly
Regulates: regulates SNARE complex assembly
Child terms with annotated genes: positive regulation of SNARE complex assembly (1); negative regulation of SNARE complex assembly (1)
